Organism: Homo sapiens
Source: miEAA, NPInter mature

microRNAs (9):
- hsa-miR-410-3p
- hsa-miR-200a-5p
- hsa-miR-142-3p
- hsa-miR-1197
- hsa-miR-141-3p
- hsa-miR-154-3p
- hsa-miR-340-5p
- hsa-miR-361-3p
- hsa-miR-5590-3p

microRNA set: NONHSAG017032
